LINC01884
Homo sapiens, Enrichr library lncHUB lncRNA Co-Expression

Set type: genes whose expression correlates most with the named gene across public RNA-seq samples
Resource: https://amp.pharm.mssm.edu/lnchub/

Genes (100):
- ACSBG2 (acyl-CoA synthetase bubblegum family member 2)
- ACTL7A (actin like 7A)
- ACTL7B (actin like 7B)
- ACTL9 (actin like 9)
- ACTRT2 (actin related protein T2)
- ADAM30 (ADAM metallopeptidase domain 30)
- AKAP4 (A-kinase anchoring protein 4)
- ALKBH7 (alkB homolog 7, RNA demethylase)
- ANKRD7 (ankyrin repeat domain 7)
- BOD1L2 (biorientation of chromosomes in cell division 1 like 2)
- BPIFA3 (BPI fold containing family A member 3)
- C10orf53 (chromosome 10 open reading frame 53)
- C10orf62 (chromosome 10 open reading frame 62)
- C16orf78 (chromosome 16 open reading frame 78)
- C16orf82 (chromosome 16 open reading frame 82)
- C1orf185 (chromosome 1 open reading frame 185)
- CAPZA3 (capping actin protein of muscle Z-line subunit alpha 3)
- CATSPERZ (catsper channel auxiliary subunit zeta)
- CCDC42 (coiled-coil domain containing 42)
- CCDC54 (coiled-coil domain containing 54)
- CCDC70 (coiled-coil domain containing 70)
- CCDC85B (coiled-coil domain containing 85B)
- CCT8L2 (chaperonin containing TCP1 subunit 8 like 2)
- CETN1 (centrin 1)
- CIMIP4 (ciliary microtubule inner protein 4)
- CMTM2 (CKLF like MARVEL transmembrane domain containing 2)
- CRYBB3 (crystallin beta B3)
- CYLC1 (cylicin 1)
- CYLC2 (cylicin 2)
- DEFB130A (defensin beta 130A)
- DNAJB8 (DnaJ heat shock protein family (Hsp40) member B8)
- EPPIN (epididymal peptidase inhibitor)
- EPPIN-WFDC6 (EPPIN-WFDC6 readthrough)
- FAM174C (family with sequence similarity 174 member C)
- FAM24A (family with sequence similarity 24 member A)
- FAM47B (family with sequence similarity 47 member B)
- FSCB (fibrous sheath CABYR binding protein)
- GARIN3 (golgi associated RAB2 interactor family member 3)
- GK2 (glycerol kinase 2)
- H1-7 (H1.7 linker histone)
- HMGB4 (high mobility group box 4)
- IQCF2 (IQ motif containing F2)
- IQCF3 (IQ motif containing F3)
- IRGC (immunity related GTPase cinema)
- KIF2B (kinesin family member 2B)
- LELP1 (late cornified envelope like proline rich 1)
- LENG9 (leukocyte receptor cluster member 9)
- MICOS13 (mitochondrial contact site and cristae organizing system subunit 13)
- NDUFA13 (NADH:ubiquinone oxidoreductase subunit A13)
- NDUFB10 (NADH:ubiquinone oxidoreductase subunit B10)
- ODF1 (outer dense fiber of sperm tails 1)
- OOSP2 (oocyte secreted protein 2)
- OR1D5 (olfactory receptor family 1 subfamily D member 5)
- OR2AP1 (olfactory receptor family 2 subfamily AP member 1)
- OR4K5 (olfactory receptor family 4 subfamily K member 5)
- P3R3URF (PIK3R3 upstream open reading frame)
- PAPOLB (poly(A) polymerase beta)
- PDHA2 (pyruvate dehydrogenase E1 subunit alpha 2)
- PGK2 (phosphoglycerate kinase 2)
- PHF7 (PHD finger protein 7)
- POM121L12 (POM121 transmembrane nucleoporin like 12)
- PPP3R2 (protein phosphatase 3 regulatory subunit B, beta)
- PRKACG (protein kinase cAMP-activated catalytic subunit gamma)
- PRM1 (protamine 1)
- PRM2 (protamine 2)
- PRM3 (protamine 3)
- PRR30 (proline rich 30)
- PXT1 (peroxisomal testis enriched protein 1)
- RNF151 (ring finger protein 151)
- RPL21 (ribosomal protein L21)
- RPL27A (ribosomal protein L27a)
- RPL9 (ribosomal protein L9)
- SAXO1 (stabilizer of axonemal microtubules 1)
- SCP2D1 (SCP2 sterol binding domain containing 1)
- SEPTIN12 (septin 12)
- SMCP (sperm mitochondria associated cysteine rich protein)
- SPATA16 (spermatogenesis associated 16)
- SPATA19 (spermatogenesis associated 19)
- SPATA3 (spermatogenesis associated 3)
- SPEM1 (spermatid maturation 1)
- SPEM2 (SPEM family member 2)
- SPPL2C (signal peptide peptidase like 2C)
- SSMEM1 (serine rich single-pass membrane protein 1)
- SUN5 (Sad1 and UNC84 domain containing 5)
- TAS2R7 (taste 2 receptor member 7)
- TEX38 (testis expressed 38)
- TEX44 (testis expressed 44)
- TEX51 (testis expressed 51)
- TKTL2 (transketolase like 2)
- TMCO5A (transmembrane and coiled-coil domains 5A)
- TNP2 (transition protein 2)
- TPD52L3 (TPD52 like 3)
- TRAPPC2L (trafficking protein particle complex subunit 2L)
- TSACC (TSSK6 activating cochaperone)
- TSSK1B (testis specific serine kinase 1B)
- UBQLN3 (ubiquilin 3)
- UQCC3 (ubiquinol-cytochrome c reductase complex assembly factor 3)
- ZNF593 (zinc finger protein 593)
- ZNRF4 (zinc and ring finger 4)
- ZPBP (zona pellucida binding protein)
